shikimate 3-dehydrogenase (NADP+) activity
Candida tropicalis MYA-3404, Gene Ontology annotations

Catalysis of the reaction: shikimate + NADP+ = 3-dehydroshikimate + NADPH + H+.

Identifier: GO:0004764
Parent terms: is a oxidoreductase activity, acting on the CH-OH group of donors, NAD or NADP as acceptor
Aspect: molecular function
Evidence codes: IEA electronic annotation

Genes annotated directly (1):
- ARO1 (Aro1p): enables, IEA
